Organism: Danio rerio
Source: FishEnrichr library GO Biological Process GeneRIF Predicted zscore
Set type: genes predicted for the term from their co-expression with genes already linked to it

Genes (96):
- arf1 (ARF GTPase 1)
- fgfr1a (fibroblast growth factor receptor 1a)
- creb3l2 (cAMP responsive element binding protein 3 like 2)
- fn1b (fibronectin 1b)
- cdh2 (cadherin 2, type 1, N-cadherin (neuronal))
- hspg2 (heparan sulfate proteoglycan 2)
- cers2b (ceramide synthase 2b)
- yap1 (Yes1 associated transcriptional regulator)
- pdgfra (platelet-derived growth factor receptor, alpha polypeptide)
- fbn3 (fibrillin 3)
- kdr (kinase insert domain receptor (a type III receptor tyrosine kinase))
- prdm1a (PR domain containing 1a, with ZNF domain)
- met (MET proto-oncogene, receptor tyrosine kinase)
- myh10 (myosin, heavy chain 10, non-muscle)
- myo1cb (myosin Ic, paralog b)
- wnt3a (wingless-type MMTV integration site family, member 3A)
- alcamb (activated leukocyte cell adhesion molecule b)
- fermt2 (FERM domain containing kindlin 2)
- pard6gb (par-6 family cell polarity regulator gamma b)
- macf1a (microtubule actin crosslinking factor 1a)
- qkia (QKI, KH domain containing, RNA binding a)
- cad (carbamoyl-phosphate synthetase 2, aspartate transcarbamylase, and dihydroorotase)
- hoxb1a (homeobox B1a)
- selenon (selenoprotein N)
- hmcn2 (hemicentin 2)
- sox9a (SRY-box transcription factor 9a)
- quob (quattro b)
- col12a1b (collagen, type XII, alpha 1b)
- sulf1 (sulfatase 1)
- lrp5 (low density lipoprotein receptor-related protein 5)
- pax3a (paired box 3a)
- wwtr1 (WW domain containing transcription regulator 1)
- mdka (midkine a)
- efemp2a (EGF-like fibulin extracellular matrix protein 2a)
- plod1a (procollagen-lysine, 2-oxoglutarate 5-dioxygenase 1a)
- igf2bp1 (insulin like growth factor 2 mRNA binding protein 1)
- gata5 (GATA binding protein 5)
- wnt5b (wingless-type MMTV integration site family, member 5b)
- cdh5 (cadherin 5)
- efnb2b (ephrin B2b)
- hapln1a (hyaluronan and proteoglycan link protein 1a)
- gli1 (GLI family zinc finger 1)
- vangl2 (VANGL planar cell polarity protein 2)
- lbx2 (ladybird homeobox 2)
- dpt (dermatopontin)
- col18a1a (collagen type XVIII alpha 1 chain a)
- prpf8 (pre-mRNA processing factor 8)
- frem1b (Fras1 related extracellular matrix 1b)
- notch1b (notch receptor 1b)
- dcbld2 (discoidin, CUB and LCCL domain containing 2)
- pdgfrb (platelet-derived growth factor receptor, beta polypeptide)
- erbb2 (erb-b2 receptor tyrosine kinase 2)
- gli2b (GLI family zinc finger 2b)
- lama1 (laminin subunit alpha 1)
- mmp14b (matrix metallopeptidase 14b (membrane-inserted))
- col12a1a (collagen, type XII, alpha 1a)
- lpp (LIM domain containing preferred translocation partner in lipoma)
- krt8 (keratin 8)
- eng (endoglin)
- prdm5 (PR domain containing 5)
- fn1a (fibronectin 1a)
- cemip2 (cell migration inducing hyaluronidase 2)
- tfap2c (transcription factor AP-2 gamma (activating enhancer binding protein 2 gamma))
- fzd2 (frizzled class receptor 2)
- csrp1a (cysteine and glycine rich protein 1a)
- kdm6ba (lysine demethylase 6Ba)
- serpine1 (serpin peptidase inhibitor, clade E (nexin, plasminogen activator inhibitor type 1), member 1)
- mmp14a (matrix metallopeptidase 14a (membrane-inserted))
- pkd2 (polycystic kidney disease 2)
- dusp6 (dual specificity phosphatase 6)
- rock2a (rho-associated, coiled-coil containing protein kinase 2a)
- itgb1a (integrin subunit beta 1a)
- adgra2 (adhesion G protein-coupled receptor A2)
- fzd7a (frizzled class receptor 7a)
- fgf3 (fibroblast growth factor 3)
- snai1b (snail family zinc finger 1b)
- nog1 (noggin 1)
- igf2b (insulin like growth factor 2b)
- lamb1a (laminin subunit beta 1a)
- ephb4a (eph receptor B4a)
- mef2aa (myocyte enhancer factor 2aa)
- cdx4 (caudal type homeobox 4)
- ltbp3 (latent transforming growth factor beta binding protein 3)
- ctsk (cathepsin K)
- itga5 (integrin subunit alpha 5)
- akt2 (AKT serine/threonine kinase 2)
- fosl2 (FOS like 2, AP-1 transcription factor subunit)
- crabp2b (cellular retinoic acid binding protein 2, b)
- net1 (neuroepithelial cell transforming 1)
- piezo1 (piezo type mechanosensitive ion channel component 1 (Er blood group))
- zeb1b (zinc finger E-box binding homeobox 1b)
- tgfb1a (transforming growth factor, beta 1a)
- smo (smoothened, frizzled class receptor)
- stat3 (signal transducer and activator of transcription 3 (acute-phase response factor))
- ccdc80 (coiled-coil domain containing 80)
- vclb (vinculin b)

Gene set: anterior lateral line development (GO:0048899)
